pantothenate metabolic process
Homo sapiens, Harmonizome dataset GO Biological Process Annotations 2025

The chemical reactions and pathways involving pantothenate, the anion of pantothenic acid, the amide of beta-alanine and pantoic acid. It is a B complex vitamin that is a constituent of coenzyme A and is distributed ubiquitously in foods. (Gene Ontology, GO_0015939)

Link: http://amigo.geneontology.org/amigo/term/GO:0015939
Set type: biological process
Association: gene-biological process associations from curated gene annotations
Measurement: association by literature curation

Genes (7):
VNN2 VNN1 AASDHPPT SLC25A42 PANK4 SLC25A16 PANK2
